Organism: Homo sapiens
Source: Probes & Drugs

Targets (5):
- FGFR2 (fibroblast growth factor receptor 2): biochemical pActivity 7.11
- KIT (KIT proto-oncogene, receptor tyrosine kinase): biochemical pActivity 7.16; cellular pActivity 7.0
- KDR (kinase insert domain receptor): biochemical pActivity 7.16; cellular pActivity 7.08
- PDGFRB (platelet derived growth factor receptor beta): biochemical pActivity 7.16
- PDGFRA (platelet derived growth factor receptor alpha): cellular pActivity 6.32

Compound: Ki23057
